Organism: Rattus norvegicus
Source: miRDB v6.0
Method: targets predicted by MirTarget, scored from 50 to 100; a score above 80 is most likely real

Predicted targets, score 80 to 90 (114):
Afg1l, Ahnak, Ankib1, Arhgap1, Arhgap35, Arhgef18, Arid4b, Atad2, Bcl11b, Bmpr2, Cald1, Cc2d1a, Celsr2, Cep120, Cmpk1, Cmtr2, Cnot6l, Cnot7, Coil, Crot, Cyp4a2, Drd1, Dusp2, Efcab14, Entpd7,
Erlec1, Etv1, Fam117b, Fat2, Fibin, Gigyf1, Gpr6, Gpr63, Gramd1a, Gxylt1, Has2, Hs3st5, Jpt1, Kif5a, Klf9, Kpna2, Limk1, Lzic, Map3k12, Map3k2, Mapre3, Mcm3, Mink1, Mmp24, Mospd2,
Mtf1, Mylip, Ndel1, Npat, Nr2c2, Ntng1, Nup35, Oas1e, Ogfod2, Osr1, Oxr1, Pcsk5, Pde3b, Pdgfra, Pgm2l1, Phaf1, Pkia, Ppp1r21, Psd, Ptpn21, Pxk, Rab33b, Rab5b, Rap2c, Rb1cc1,
Rbl2, Retreg2, Rgma, Rhoc, Sall1, Sall3, Sar1b, Scamp2, Scn1a, Sds, Sema4b, Septin2, Sh3bp2, Sike1, Snx10, Snx8, Socs6, Sox4, Spns2, Ssh2, St6galnac3, Styx, Taok2, Tiam1, Tle4,
Tmcc3, Tmem196, Tph1, Trappc14, Trpv6, Tsg101, Ttc8, Uxs1, Vldlr, Vsx1, Zbtb4, Zfp367, Zfp512b, Zfp707

Predicted targets, score 90 to 100 (83):
Caps2, Rasd1, Nedd4l, Fcho2, Ezh1, Ldlrap1, Cep97, Trip10, Fyco1, Neurog1, Slc6a5, Cd69, Dennd10, Cercam, Lima1, Atg16l1, Stx6, Pkd2, Zfp9, Zfp148, Frmd6, Tnfrsf21, Sfmbt1, Zfyve26, Npas2,
Ddhd1, Usp24, Brms1l, C1h6orf120, Kif23, Stk17b, Nkiras1, Hbp1, Pthlh, Gon4l, Txnip, Usp3, Aak1, Arhgap12, Wdr37, Prr15, Gpr137c, Mastl, Fbxl5, Prrg1, Retreg3, Plekha3, Armc8, Sos1, Marchf8,
Epha4, Btg3, Laptm4a, Zfyve9, Capn15, Topors, Dync1li2, Lpgat1, F3, Uri1, Ccng2, Chd5, Tmem127, Klf11, Xrn1, Casp8, Fbxo48, Rab22a, St6galnac6, Nagk, Rasl11b, Clock, Map3k14, Vangl1, Usp32,
Fam221a, Sqstm1, Acer2, Ptpn4, Zfp91, Slc40a1, Slc24a2, Map3k8

microRNA: rno-miR-20b-5p
